GO term: response to platelet-derived growth factor
Species: Mus musculus
Database: Gene Ontology annotations
Description: Any process that results in a change in state or activity of a cell or an organism (in terms of movement, secretion, enzyme production, gene expression, etc.) as a result of a platelet-derived growth factor stimulus.
Identifier: GO:0036119
Synonyms: response to PDGF stimulus; response to platelet-derived growth factor stimulus
Parent terms: is a response to growth factor
Child terms with annotated genes: cellular response to platelet-derived growth factor stimulus (36)
Aspect: biological process
Evidence codes: IDA direct assay; IEA electronic annotation; IMP mutant phenotype

Genes annotated directly (4):
- Ddit3 (DNA-damage inducible transcript 3): involved in, IMP PMID:24530784
- Enpp1 (ectonucleotide pyrophosphatase/phosphodiesterase 1): involved in, IMP PMID:24530784
- Fer (FER tyrosine kinase): involved in, IDA PMID:7623846
- Itgb3 (integrin beta 3): involved in, IEA

Further genes annotated to more specific terms (35):
Has1, Fyn, Yes1, Spon2, Coro1b, Hyal1, Hdac1, Smad3, Pparg, Mtss2, Snai2, Pdgfrl, Errfi1, Creb1, Rasa1, Iqgap1, Syap1, Hsp90aa1, Pdgfb, Mars1, Pdgfrb, Has2, Arpc2, Ccna2, Tgfb1,
Pdgfd, Ptpn1, Tlr4, Ccl2, Cbl, Akt1, Rdx, Src, Prkce, Atp7a
